Organism: Homo sapiens
Source: ChEA3 tissue library, prostate
Content: genes co-expressed with the factor in samples of this tissue

Co-expressed genes (300):
MAML2, AKAP13, RORA, RNF152, ZNF655, LRCH1, MYO9A, HIPK3, DOCK9, SVIL, MACF1, SMG1, MTMR10, USP31, CHD9, RNF217, PALLD, FBXO32, ETV6, RESF1, TCF7L2, BCL2, KMT2A, PARVA, ERC1,
AHNAK, PPP1R12B, PLAGL1, MEF2A, CYLD, USP53, SLMAP, SYNE2, ZNF516, CCSER2, SIK3, KIAA1217, CLMN, CHD2, IL6ST, INO80D, CREBRF, MED13L, ARID5B, NHSL2, LPP, SORBS1, KLF3, PHACTR2, CRTC3,
MARF1, ZNF292, CDC50B, RLIMP1, VPS13D, XYLT1, ATXN7, SMG1P3, ATXN1, PGR, SYTL4, CLEC2D, TEP1, APOL6, PBX1, CREBBP, FBN1, PLEKHA1, EGR1, LYST, TCF4, WDFY2, CRISPLD2, CFLAR, TTBK2,
VMP1, ZBTB20, CARINH, SMG1P1, ABCA8, INSR, THSD4, PNRC1, SLF2, PRDM11, AOPEP, DST, UTY, MTUS1, REL, STARD13, PELI2, BRWD3, PIEZO2, ASH1L, VPS36, TCP11L2, GPR183, EFCAB13, TIMP3,
ZEB1, NPIPB4, NEDD9, KLF12, ACCS, CACNA1C, ITPRIPL2, KANK1, RUFY3, BAZ2B, SYNPO2, SYNE1, PRKCH, GPM6B, MYOCD, ARAP2, CD93, FMN1, LPAR6, SLC2A3, STARD9, RP11-274B21.1, NIPBL, TPM1, NLGN4Y,
USP34, RIMKLB, GPATCH2L, MCC, DACT1, ARID1B, SHROOM4, MEIS1, ATP2B4, TRIM13, ARIH1, RP11-347C12.1, REV3L, SMAD4, TPM4, DIP2C-AS1, ADAMTS9, SATB1, INTS6, EOGT, SOS1, FBXL20, FMNL3, AUTS2, TSHZ2,
FRMD4B, DACH1, TNS1, PITPNC1, NFAT5, SPTBN1, HECA, NOTCH2NLA, RBPMS, GPR18, OMG, FARP1, DMD, SLC8A1, ANKRD12, PCSK7, RASGEF1B, STAT6, RAB11FIP1P1, ATF7IP, PARP8, SETBP1, ITGA1, CLIC6, EGR2,
IL4R, TACC1, FRMD4A, PLA2R1, BACH1, ZFP3, SMG1P4, KIF13B, EMP1, ARMCX4, LARGE1, HOOK3, DOCK1, MPPED2, IKZF2, CCND2, LDLRAD4, KLF6, MRTFB, ZNF641, CEP68, CIITA, RNF213, NDEL1, PDE5A,
IL10RA, RBMS3, MSRB3, NT5DC3, KCND3, MDM4, VSTM4, FILIP1L, LRRTM2, PREX2, TIAM2, AFDN, VPS13C, FOS, EVA1C, NFIA, PLEKHA5, ZFP36, NHLRC2, IRAG1, PHLDB1, CDKL5, LRRC37A3, SH3PXD2A, BLTP1,
GPRASP1, EP300, UBAP1L, TMEM106A, CSRP1, KLF7, PTPN21, AGO3, ANO6, LHFPL6, DNHD1, ZFP36L1, FOSL2, TET2, CNTN1, WSB1, SCN7A, DENND4A, MXRA5, KANSL1, RGPD6, GOLGA8N, RFFL, ABI2, CRYBG1,
CSPG4P12, DDX17, DENND2B, RUNX1, PTPN14, GAB2, RAPGEF2, NID2, ABL2, PPP1R13B, N4BP2L2, RC3H1, SP100, LRP1, DIXDC1, MR1, PHF11, ZFC3H1, FER, TCF7, AAK1, SFMBT2, DIS3, RBFOX2, IRAK3,
GNAQ, RBMS1, QRSL1P3, TAB2, FAM120B, HERC1, LRRK2, ALPK1, ARHGEF7, BNC2, RP11-437B10.1, CLEC16A, ZNF532, STOM, SNX33, ABCA6, KLF9, PHC3, N4BP2L1, AMPD3, AFF1, TRIM38, ADGRE2, RREB1, TACC2

Transcription factor: FOXO1 (forkhead box O1)
